Gene set: layer 2 of PCx
Species: Mus musculus
Database: Enrichr library Allen Brain Atlas
Set type: genes expressed above or below the brain average in a brain structure
Resource: http://www.brain-map.org/

Up-regulated or higher (301):
Ddn, Sinhcaf, Cyb5d1, CXORF56, C17ORF50, Jsrp1, Cav2, Edn2, Dpep3, Myl2, Dlgap3, Kcnb1, Clcnkb, Psmb3, Alkbh7, KIAA0101, Serpinc1, Sesn2, Pcdh7, Frmd6, Zfp697, Rasgef1c, Cebpe, C14ORF79, Lrwd1,
Sh3pxd2a, Cip2a, Chrnd, Fgf8, A2ml1, Snx9, Slc9a9, Fancc, Blm, C17ORF96, Procr, Rnaseh1, Lsm6, Dctn6, Fst, Or52h1, Qtman, Zfp277, Atoh8, Padi4, Hebp2, Pcdhb4, Sgsm3, Lcn12, Synpo2l,
Ccdc18, Abcd2, Rdm1, Acer3, Rbbp4, Igfn1, Blvrb, Dhrs7c, Ncapg, Raph1, Tg, Utp25, Cry2, Ddx19a, Prex1, Gimap6, Ext2, Sec13, Ccnt1, Rorb, Tgm4, Stat4, Rragd, Zfp830, Irf2,
Srpk2, Trim11, Gnrhr, Dusp18, Nlrc3, Ccng2, Pcsk9, Spry2, Orc6, Hpgds, Nectin3, Dmbt1, Efna5, Map3k10, Icam2, Lrrc4, Dusp6, Efnb1, Dlgap1, Pdk1, Extl1, Rbp2, Slamf6, Enpp3, Dnase1l1,
Spp2, Asgr2, Neil3, Mageh1, Pak5, Gipc1, Tmem198, Klhl4, Slc39a1, Dtx4, Epsti1, Ube2t, Mpz, Smtnl1, Exoc8, Slc9a5, Tmem215, Krt82, Sema3g, Nol4, Prr9, Mboat2, Stard8, Cck, Bicdl2,
Map4k1, Usp43, Ppp1r3f, Il23a, Vip, Rassf3, Mylk3, Egln1, Gatad2b, Tmem196, Gsc2, Mad2l2, TAS2R16, Cela2a, Eps8l3, Ltk, Phf8, Chac2, TAS2R41, Cubn, Ulbp1, Dhh, Mysm1, Fam124a, Osgep,
Xpo5, C1ORF194, Cwf19l1, Fcf1, Casp8, Tdg, Lrrc4c, Vasn, Fmo5, Id2, Bet1l, Klk5, Lipc, ZNF282, Il13, Eif4ebp1, CLEC18B, Acap1, Smc4, Igsf5, Slc4a11, Pck2, Dhrs3, P2rx1, Trpm8,
Dtwd1, Tecpr2, Dym, Lmtk2, Noc4l, C7ORF25, G2e3, Tmem86a, Tmed6, Fuz, Banp, Fzd3, Enc1, Camp, Rasal3, Spag5, Hoxb3, Ptk2, B3gnt7, Tmprss11e, Adat1, Cd7, Ccdc86, Rab6a, Gca,
Katnal1, Rbm7, Mtbp, Pla2g4b, Chrm3, Zdhhc8, Pdcd1lg2, Arhgap9, Tlcd3a, Tmem42, Bsnd, Zfp407, Ppp1r37, Gipr, Setd2, Pak6, Crybb1, Timm17b, Acvr1c, Ptgfrn, Il17ra, Serpinb11, Pawr, ZNF280B, Klhdc1,
Creb3l4, Acrv1, Bmp1, Nfatc4, Septin8, Adrb1, Tlnrd1, Mst1r, Nmrk2, Fadd, Rilpl2, Mrps17, Ctu1, Rfc5, Acsm3, Tmbim4, Cchcr1, Stard3, Rab17, Aspscr1, Cyld, Tmem132d, Nudt6, Cdca3, Tomm40,
Zic4, Fezf2, Abhd14a, Pop1, Psmb10, Ubtd2, Tnfrsf13c, Mapk4, Plekha4, Agmat, Inpp5d, Acer1, Celf5, Prnd, Dact2, Ceacam19, Mnx1, Tmem151a, CTRB2, Ttll11, Hoxd12, Klf10, Nudt5, Myo1b, Tsga10ip,
Foxk1, Pde7b, Tril, Igfbp6, Asf1a, Calhm6, Selenok, Zbtb45, Rnf146, ZNF446, Man1a2, Pdzrn3, Arl15, Rgmb, Smad3, Arpp19, Cdh26, C2ORF82, Gsdma, Pde8b, Gprasp3, Fam110d, Lrrc8b, Cables1, Plpp2,
Tram1l1

Down-regulated or lower (300):
Aatk, Abat, Abcd3, Ache, Acsf3, Actg2, Adcyap1r1, Adprh, Aldh1l1, Aldh2, Aldh5a1, Aldoa, Ankrd34b, Aplp1, Apoe, Arhgap36, Arhgef10, Arhgef17, Arl2, Arl6ip1, Arrdc3, Aspa, Atn1, Atp11a, Atp13a5,
Atp1a2, Atp1a4, Atp1b3, Atp2b3, Atp6ap2, Atp6v0b, Atp6v0e2, Atp6v1e1, Atxn2l, AW554918, Bcan, Bcat1, Bcl2l1, Bsg, C6ORF136, Ca2, Cacna2d2, Canx, Ccdc6, Cct4, Cd164, Cd248, Cd81, Cd99l2, Cdh24,
Cds2, Celf4, Cenpf, Chchd10, Chchd2, Chd6, Chst2, Clcn6, Cldn11, Clic4, Clstn3, Cmtm5, Cntfr, Cntn2, Cope, Creb5, Crtc3, Cryab, Csrp1, Ctsd, CTSV, CYP2J2, Daam2, Dbi, Dcaf11,
Dclk2, Dctn2, Dennd5a, Dgat1, Dnajc11, Dnajc18, Dop1a, Dpp6, Dpysl3, Dync1i1, Ech1, Eef1a2, Eif5, Elovl6, Endod1, Ephb1, Etnk1, Exosc5, Fa2h, Fasn, Fastkd1, Fgfr1, Flywch1, Frmd4b, Gabarap,
Gabarapl1, Galns, Galnt17, Gas6, Gatm, Gfra1, Gjc3, Gltp, Glul, Golga7, Got2, Gpr137, Gpr37l1, Gprc5b, Grina, Gsn, Gstp1, Gtf2ird1, Hdac11, Hdac6, Heatr5b, Hs6st2, Hspa4l, Igfbp3, Inpp5b,
Insig1, Ip6k2, Isyna1, Itpk1, Jam3, Jun, Jund, Jup, Kazn, Krt26, Leng8, Limk2, Lpar1, Lrrc8a, Mapk3, Mapre3, Marchf8, Mdh2, Mecp2, Mid2, Mobp, Mog, Morf4l2, Mrps15, Mrps7,
mt-Nd3, Mag, Mtss2, Mybbp1a, Myh11, Naca, Ncam1, Ncs1, Nde1, Ndrg1, Drg1, Ndrg2, Ndufa6, Ndufb10, Ndufs3, Ndufs8, Ndufv2, Ndufv3, Nfasc, Ngdn, Nicn1, Nol12, Npc1, Npr2, Nrsn2, Oaz1,
Ogdh, Olfml1, Olig1, Osbpl9, Pacs2, Paip2, Paip2b, Pak2, Pcyt2, Pdgfrb, Pelo, Pgm1, Phgdh, Pigp, Pik3c2b, Pla2g4c, Plekhb2, Plekhg3, Plekhh1, Plod1, Plp1, Pnpo, Pofut2, Polr2m, Mbp,
Prkar1a, Prr18, Psma6, Ptdss2, Puf60, Qdpr, Qki, Ralgapa2, Rap1gap, Rasa1, Rasgrp3, Rbm4, Rcn2, Rgs5, Rgs7, Rnd3, Rnf13, Rnf14, Snurf, Rpl15, Rpl17, Rpl23, Rpl28, Rpl4, Rpl7a,
Rps24, Rps27a, Rpsa, Ryr2, S100a16, S100b, Sc5d, Scamp5, Scg3, Scoc, Scrib, Sec61g, Selenop, Sema6d, Serinc3, SERPINB1, Serpinb6a, Sez6l2, Sgk1, Sgms1, Slc25a3, Slc25a5, Slc35a5, Slc38a1, Slc6a15,
Slc8a3, Slco3a1, Sms, Snap47, Snrpn, Sos2, Sox10, Spock2, Spon1, Stx16, Sucla2, Tars2, Tbc1d9b, Tbkbp1, Tcf25, Tecr, Tmbim1, Tmem163, Tmem184b, Tmem242, Tmem63a, Tmod2, Tnfrsf21, Tppp3, Tpra1,
Tpst1, Tpt1, Trabd, Trpm2, Tspan2, Tspyl4, Tuba1a, TUBA3E, Tubb2b, Tubb3, Tulp4, Ube2l3, Ubn2, Uckl1, Umps, Unc5b, Vdac3, Wbp1, Wbp2, Wdfy3, Wdr1, Wscd1, Zfp219, Znrd2
